Organism: Xenopus tropicalis
Source: Alliance of Genome Resources disease annotations
Evidence codes: IEA electronic annotation

Associated genes (1):
- tnni3 (troponin I3, cardiac type): implicated via orthology, IEA based on TNNI3 (Hsa)

Disease: familial restrictive cardiomyopathy 1
A restrictive cardiomyopathy that has material basis in heterozygous mutation in the TNNI3 gene on chromosome 19q13.42.
Identifier: DOID:0111425
Synonyms: RCM1; restrictive cardiomyopathy 1
Parent terms: is a restrictive cardiomyopathy
